# protein localization to chromatin

Organism: Mus musculus
Source: Gene Ontology annotations
Aspect: biological process
Evidence codes: IDA direct assay; IEA electronic annotation; IMP mutant phenotype; ISO sequence orthology; ISS sequence or structural similarity

Any process in which a protein is transported to, or maintained at, a part of a chromosome that is organized into chromatin.

Genes annotated directly (14):
- Aplf (aprataxin and PNKP like factor): acts upstream of or within, ISO | involved in, IEA; ISO
- Brd2 (bromodomain containing 2): involved in, IDA PMID:28262505; ISO
- Carm1 (coactivator-associated arginine methyltransferase 1): acts upstream of or within, IMP PMID:15616592
- Daxx (Fas death domain-associated protein): involved in, IMP (has input Daxx) PMID:17081986
- Esco2 (establishment of sister chromatid cohesion N-acetyltransferase 2): acts upstream of or within, IMP (has input Cdca5) PMID:22101327
- Ezh2 (enhancer of zeste 2 polycomb repressive complex 2 subunit): acts upstream of or within, IMP PMID:18311137
- Fam47e (family with sequence similarity 47, member E): involved in, IEA
- Lef1 (lymphoid enhancer binding factor 1): involved in, ISO
- Parp1 (poly (ADP-ribose) polymerase family, member 1): acts upstream of or within, ISO | involved in, ISO
- Prdm16 (PR domain containing 16): involved in, IDA PMID:24196706; IDA PMID:25644604; IDA PMID:25644605
- Spin1 (spindlin 1): involved in, IDA PMID:39294378
- Tnrc18 (trinucleotide repeat containing 18): involved in, ISS; ISO
- Tonsl (tonsoku-like, DNA repair protein): involved in, ISO
- Zmynd8 (zinc finger, MYND-type containing 8): involved in, ISO

Genes annotated directly: acts upstream of or within, ISO (6):
Asf1a, Ep300, Hpf1, Kmt5a, Parp2, Prkdc

Genes annotated directly: involved in, ISS; IEA; ISO (8):
Plk1 Ints6 Mrnip Wapl Brd3 Rad21 Ints8 Hltf

Genes annotated directly: involved in, IEA; ISO (8):
Mms22l, Mcm9, Mcm8, Ercc6, Chmp7, Lemd2, Esr1, Uhrf1

Further genes annotated to more specific terms (7):
H2ac6, H4c1, Jarid2, Cenpa, Pphln1, Tasor, Cbx5

Identifier: GO:0071168
Synonyms: protein localisation to chromatin
Parent terms: is a protein localization to chromosome
Child terms with annotated genes: protein localization to CENP-A containing chromatin (3); protein localization to heterochromatin (4)
